SNU-16
Homo sapiens, Enrichr library DepMap WG CRISPR Screens Sanger CellLines 2019

Set type: genes whose CRISPR knockout reduces the fitness of a cancer cell line
Resource: https://depmap.org/

Genes (403):
PAF1, CHD4, TIMM23, EXT1, AP1B1, DENND4C, CCDC144A, DCTN4, UBE2A, SNAP23, CTDNEP1, RPRD1B, MRPL41, GATB, PPIL1, IREB2, LAMB4, NHLRC2, MIX23, KIF3A, MRPL55, CEP192, SLC20A1, HNF1A, PIK3CA,
CPD, ACLY, BNIP3, KAT5, CSTA, EMC7, KLF5, ATOH1, FLII, HSP90B1, TCEAL3, OSBP, DMRTC1, CNPY2, EXOC7, NIPBL, OGDH, CNOT9, CMAS, STXBP3, KANSL1, LCE3D, ACCSL, SPCS1, CNOT1,
THAP3, MRPS35, TRAPPC13, TIPRL, NAE1, POLR1D, ARPC2, MRPS18C, LRATD2, MST1, PAK1, EIF3K, CAD, TRPM7, MRPL10, PFDN1, VMA12, STX4, CENATAC, ZRSR2, RHOC, MRPL47, TTF2, RMI1, SLC5A3,
MRPL54, SCAP, AHCY, FAM91A1, CNTNAP3B, SGF29, HNRNPA2B1, NAMPT, RARS2, RFC1, QRSL1, ELP6, CRLS1, LYZL1, MRPL37, YARS2, MRPL48, RAB10, UBA6, DCP2, AP1G1, MRPS6, HEXIM1, COG1, RANBP1,
CHMP5, MRPL28, MRPL24, PELO, VPS52, PICALM, CCAR1, C10orf88, MICOS10, MCL1, XCL1, NMI, RHBDF1, VTI1B, RABIF, CCNL1, SCARF1, CNOT4, EDC4, EXOC2, METAP1, IMMT, CDAN1, RPAIN, NUDCD3,
FAM25A, IRS2, FDPS, VPS72, BPTF, WDR46, KRTAP4-8, OIP5, PFAS, CCNYL1, SCAF1, WBP1, EIF4G2, CIT, TMSB15A, UFC1, TM9SF3, ATP5MF, VHL, ANKRD11, THOC6, NCKAP5L, CSTF1, FKBPL, EPC1,
GFER, PTMA, TTC4, DERL1, EXOC8, MKI67, AADAT, MRPL43, ALOX5, EXTL3, RGPD2, SPANXA2, PPP2CA, TUFM, GTF2H2, AIFM1, ZBED11, MRPS22, DHPS, ARPC3, UBE2J2, MYH9, ARFRP1, ATP5PO, PITPNB,
MBTPS1, BAP1, URM1, ACIN1, MARS2, MRPL38, CHKA, CLTA, SURF6, IGF1R, OXA1L, HNRNPM, CD44, CFC1B, FGFR2, SAFB, RBSN, PGAM1, UBE2N, NOC4L, GART, FJX1, DOHH, EXOC1, SUGT1,
TCERG1, ALG13, RAB6A, NACA, HSPD1, EXOC5, MRPL27, B4GALT7, SLC2A1, DRD5, AP2B1, MAGED4, CTPS1, SFTPA1, PI4KB, MRPL57, HYOU1, GAPDH, MARCHF5, VPS35, LSM10, RTRAF, MBTPS2, JTB, GTF3C4,
IPPK, ETNK1, ARMCX6, NOP2, KRTAP9-6, NAA35, MYB, TRIM49, DDX51, UPK3BL1, SLC35A1, AQP12B, KIF14, CHD8, UGT2B15, AZGP1, PLPP4, VARS2, NOTCH2NLA, RILP, MRGBP, SLC4A7, FAF2, KRTAP4-7, CPSF4,
MRPL45, ACSL4, C12orf75, MSMO1, FDFT1, TADA2B, IST1, ANXA8L1, AHCYL1, HES1, PDZD9, LIMS4, SUCLA2, KRT86, ADIPOR2, MRPS34, MAPKAPK5, GET3, TOMM20, CTAG1B, NAA38, MRPL11, COX20, FABP5, CDCA5,
AIRIM, HGS, TAS2R10, TMEM184C, IDI1, FURIN, CCZ1B, RBM12, SOX2, UXS1, DNAJC11, RNASEK, MRPS28, SART1, EIF3L, YIPF5, POLR1E, MVD, UGP2, KIF20A, UFM1, TMEM167A, PFN1, MYBL2, UQCR11,
E4F1, INTS12, WDR7, SRF, GFPT1, AMY1B, EXTL2, PDAP1, POU5F1, EFR3A, RFK, COG4, MAPK6, KAT2A, YAP1, ARID2, SCYL1, VCX2, AGAP6, RTEL1, FRA10AC1, ACTR3, RBM10, TAF5, MOB4,
ZNF431, ANLN, MAU2, BORA, YY1, CFC1, HUWE1, LSS, POU5F1B, RNF168, NBPF4, RNF40, GTF2IRD2B, UBAP2L, UBE2K, GNB1L, CDIPT, MRPL53, GTF2H4, TAFAZZIN, VPS37A, MAP1LC3B, HSPE1-MOB4, SRPK1, CELSR2,
SUMO2, CD3D, DDX3X, MRPL23, ATP5F1C, ALG10, COG3, HNRNPF, SERBP1, PLA2G10, TUBG2, CAB39, MRPL35, SMG7, GNE, VMA22, TAF8, ST3GAL4, TAF2, TTC7A, TELO2, VPS36, ENPP3, ANKFY1, WAC,
PPP4R2, TBL1XR1, MIB1, MRPS18A, SVBP, FPGS, UGDH, EXT2, CTAGE9, DROSHA, ATP5PD, PPP1R15B, NDOR1, RAB1A, UQCRQ, SNAPIN, UBA3, NMT1, VPS16, RAB7A, VPS29, CANT1, SAMD4B, DNAJB11, DNM1L,
TAMM41, SUZ12, NOL11
